Phf6 (PHD finger protein 6) (part 1 of 2)
Mus musculus, TFLink, small- and large-scale evidence

Targets (4888):
Pxt1 Naalad2 Cd82 Fdxr Zfp37 Grin1 Rps3 Bpnt1 Zfp820 Tipin Lig4 Zfp879 Abcf1 Acp2 Apc Ccdc146 Srrm4 Asz1 Hr Anks1 Stau2 Sgo2b Armc3 Col2a1 Ppp2r5e
Fcna Prss36 Slc1a2 Camkmt Rnf141 Aifm1 Trappc11 Kmt5c B3gat1 Actr2 Tbc1d9b Foxp1 Aurka Arhgdig Gmnn Prss57 Idi1 Sltm Adgrl3 Kcnn3 Ctrc Nsdhl Bmi1 Dnmt3a Kif5c
Spef2 Morn3 Elf3 Tmco6 Stx1b Rps4x Ttll13 Crlf3 Eftud2 Rorc Airim Tcirg1 Usf3 Ntrk2 Wdr83 Fam110c Bank1 Ngf Grk5 Bmf Vamp2 Serhl Marchf1 Ctnna3 Safb
Elavl2 Ttyh1 AA474408 Gbx1 Adam22 Zfp407 Sgf29 Rpl7a Mapkapk5 Gm10277 Relt Gml Mcee Zfp454 Lamp5 Pde9a Dmrtb1 Wnt11 Insc Lpcat2 Myrip Gm37389 E2f7 Nudt8 Copg1
Rhoj P4ha3 Rilpl1 Tcf7l2 Nrxn2 Cdk2ap1 Fam217b Tyw1 Tnfaip2 Wdr31 Rab3il1 Igfals Kctd13 Kcnc4 Cox7c Son Ccdc150 Rps13 Paf1 Dclre1a Rbp4 H3-3a Ccdc85a Lin7b Pip4k2a
AU041133 Hinfp Pold2 Atl1 Ptger4 Dera Dvl3 Zbp1 Mcts2 Epb41l5 Gjc2 Uggt2 Ccdc3 Dmap1 Rab7 Col17a1 Rnf7l Specc1 Plin2 Lrrc10 Fundc2 Snx12 Slit1 Bok Adcy3
Tbcel Leng8 Lyrm9 Polm Pi4ka Cdca2 Coa8 Zfp169 Apba1 Katna1 Sprn Zfp936 Batf3 Map3k8 Zfp467 Dhx30 Neurod4 Orai1 Rassf2 Htr4 Commd1b Cldn16 Crocc Pjvk Gpa33
Gm4491 Parp10 Bag4 Zgpat Pom121 Rbsn Zfp791 Sugp2 Dnajc17 Gale Mob4 Ptpn18 Gm5148 Nek11 Creld1 Eif3b Zfp777 Ubb Rln1 Ankdd1b Amdhd1 Hoxd10 Zkscan1 Mbtd1 Cyp4f18
Rhot2 Ptrh2 Pdhx Eif2b3 Mlxip Vmp1 Srgap2 BC024139 Slc25a40 Prr3 Aff4 Calm2 Il1rapl2 Tead3 Ice2 Cyp2r1 Poc1a Taf12 Armcx5 Ptf1a Trmt2a Lsm6 Nol10 2700049A03Rik Mgat5b
Wscd1 Pcdh9 Senp6 Cdca8 Stab1 Akr1a1 Myo10 Rasgrp1 Atp5mc2 Tut4 Piezo2 Scaf1 Prkaa1 Bcap29 Pitpnm2 Cutal Cpsf6 Zfp784 Cers2 Tmf1 9430097D07Rik Ogfod1 Rnaseh2c Rif1 Gm5089
Zfp354c Timm8a2 Ccdc92b Ndufb5 Akap1 Tmem237 Smyd3 Prdm13 Fsip2 Gm3604 A830005F24Rik Cfap119 Cdc40 Tyw3 Psen1 Stxbp2 Gm6871 Marchf8 Chmp6 5730507C01Rik Tsc2 Eml2 Rabgap1 Negr1 Etv2
Ndufv1 Mcm8 Thumpd2 Scn8a Diras1 Ube2m Rab38 Meiosin Gm37388 Pogz Fnbp1 Tmprss4 Sorbs2 Zmym6 Nectin4 Prss47 Shld1 Psmb9 Serpinb9 Usp45 Tpbg Mertk Parp12 Krt13 Abl2
Ttc39a Cbfa2t3 Mtx3 Sema3c Sec31a Soat1 Sec16a Col5a3 Gad2 Prkx Taco1 Mettl21a Ciz1 Lasp1 Edar Hira Fam161a Tmem205 Mpv17 Slc27a4 Igsf9 Fgd5 Nod2 Aven Ankrd60
Ufd1 Bmpr1b Cpt2 Chadl Yjefn3 Herc3 Fam229b Olfml2a Fbxo17 Cep41 Map3k20 Tsen54 C1galt1c1 Doc2g Hmcn1 Gtf2ird1 Dnajb13 Naa50 Odad4 Slc1a3 Bcat1 Huwe1 Pelp1 Gabrr2 Prxl2a
Spg11 Tmx2 Wdr38 Znhit3 Ehf Catip Abcg3 Ngly1 Sucla2 Psma4 Sbf1 Myo1c Zfp661 Tcf4 Abr Pmp22 Septin8 Slc5a11 Vpreb1b Lmna Cad Rbak Majin Oplah Poglut1
Pdgfd Ankrd6 Zfp524 Vstm2b Tmem108 Cplx3 Alg2 Pcdh15 Zfp710 Fut10 Etfa Rab35 Mindy1 Nxt2 Flywch2 Ehmt1 Cyp2w1 Scrt2 C2cd4a Pwwp3a Ggt7 Lrrc72 Gm5105 Cenpp Net1
Tcstv6a Dcaf6 Agtr1b Dnajb2 Pkp3 Adrm1 Tent4a Agpat5 Zfp663 Bag6 Tbl1xr1 Mrpl12 H2ac20 Myef2 Apbb2 Stat5a Morn4 Nek9 Helz Sike1 Dock10 Mroh1 Zdhhc2 Sez6l2 Paqr7
Col8a2 Pid1 Zdhhc24 Rasl12 Cldn14 Sgsm2 Zfp423 Atp6v0d1 Impdh2 Ndufa2 Pigc Mtcp1 Lifr Fam151a Wsb1 2310022A10Rik Itga8 Guca2a Ints10 Radil Psme2 Rere Fubp3 Lrrc52 Pex10
Lrrc28 Fam178b Parp11 Mlkl Elp5 Hlcs Pja1 Slitrk2 Ift54 Il1rap Il17re Gins1 Crygn Dennd1c Lax1 Tcf12 Sqstm1 Sh3bp2 Oscp1 S100a3 Lmo7 Arhgap40 Sema4b Cnep1r1 Ptpdc1
Prpf38b Prlr Gxylt1 Rasl2-9 Csf3r Abcc10 R3hcc1 Tmem86a Ylpm1 Mis12 Gorasp2 Spmap2l St14 Dpy19l2 Pgpep1l Rab10 Tbc1d19 Nkapl Cish Gspt2 Duoxa1 Mien1 Rbm5 Ppp2r2d Rpl37
Slc25a26 Ppil2 Ifi27l2a Top6bl Shisa7 St8sia5 Esyt2 Mettl3 Wdr83os Spns2 Vps36 Exo1 Sox17 Phlpp2 Zfp560 Zfyve16 Dlgap1 Gtse1 Relch Plekhg3 P2rx1 Syt5 Slc6a4 Luc7l2 Fam25a
Mettl25b Dynlt4 Flna B3gnt5 Loxl4 Ptbp3 Rnf214 Pot1b Zswim6 Tmem217 Rogdi Xrcc6 Ppp1r8 Cars1 Fgf1 Mdga1 Prdm16 Ccdc180 Pomc Tbc1d25 Chtop Crot Grik2 Pcsk6 Trip4
Actrt3 Tmem266 Pcdh11x Zfp948 Sypl2 Spata6l Grin3b Tbc1d17 Epc2 Hcn3 Lig1 Arhgap4 Echdc3 Ptpn3 Zfp287 Yipf2 Rem2 Mtln Gpbp1l1 Stk36 Padi1 Clec4f Lhx6 Yars2 Prr33
H2ac1 Rcsd1 Il13ra1 Prc1 Rpl35a Cep131 Rngtt Orc5 Dcdc2a Efl1 Mtrr Ccdc200 Apoc3 Orc3 Apc2 Ccdc18 Caml Cracdl Ugcg Rec114 Gak Cfap251 Trac Glb1l Cryz
Arhgap26 Cacng1 Pde4a Gdi1 Pgap2 Pqbp1 Ppp1r36 Lyplal1 Spata7 Gpt2 Fitm1 Thsd1 Ndrg3 Rad52 Tmub2 Ptprb Slmap Cdh24 Runx1t1 Spice1 Stpg1 Filip1l 1700001K19Rik Magohb Ctxn2
Ccdc162 Dtwd1 Mms22l Rida Map3k11 Phtf2 Mpz Ptpa Zfp597 Vars1 Dnaaf10 Rnaseh1 Aars1 Srxn1 Eif4e3 Ocstamp Nat14 Pgam5 Spopl Fbxw5 Pex3 Ppm1d Fcgbp Ecrg4 Rcbtb1
Ace Bltp3a Arl1 Bckdhb Tmprss5 Ppef2 Mzf1 Atp6v0a2 Nol8 Tmem267 Hdac4 Slc28a3 2310009B15Rik Oxct2a Cpne9 Clic1 Ank3 Pald1 Glra3 Dzip3 Hdhd2 Rer1 Sf3b3 Sertad1 Lrch4
Gpr107 Pomk Col6a5 Zfp24 Tmprss12 Gpat2 Dao Tekt3 Dixdc1 Kifc5b Tsfm Lhfpl4 Serpinf2 Hhipl1 Lnpk Slc17a8 Tox3 Nr2e1 AY074887 Mrpl24 Slco2a1 Pir Dnajb4 Dusp3 Rptor
Nmnat3 Nif3l1 Acy1 Bub1b Cnot12 Lsamp Rph3al Ccdc38 Rnasek Sfrp2 Mrpl30 Sertad2 Glt8d2 Nav2 Hps1 Ccdc121rt3 L3mbtl1 Fancl Dennd10 Pabpc1l Adam19 Slc15a1 Cic Rars2 Cracr2b
Mxd1 Rubcn Kcnc2 Mitd1 Taf10 Hexa Trafd1 Akirin2 Mettl25 Ypel1 Epha7 Atp6v1b2 Cert1 Dusp26 Tgfb1i1 Klhdc3 Isoc2b Prpf18 Ankrd28 Ascc3 Npdc1 Ugp2 Shkbp1 Fabp9 Cenpo
Chchd1 Smdt1 Tle2 Crispld2 Mei1 Adcy9 Mael Kctd7 Srsf3 Rbpms2 Myh14 Cyth2 Rnaseh2a Lsm8 Epb41l2 Calb2 Adamtsl3 Wdr54 Slc38a3 Prr36 Jkampl Vwc2 Pdgfrb Cntn2 Fbxl3
Fzd6 Ncam1 Plppr1 Asb7 Clcc1 Rsrc1 Mrps5 Khdrbs1 Stk11 Rps27 Kcnt1 Fam161b Ppp1r7 Rpl4 Maskbp3 Isg20l2 Hic1 Pkdcc Kcnk5 Eef1d Pla2g15 Prkdc Vangl1 Me1 Klc3
Glp1r Ucp2 Setmar Tafa3 Alg1 Ptprk Nfkbib L1td1 Cd55b Dnlz Nlgn2 Fzr1 Galnt18 Eif2ak2 Kcnip4 Esrrg Arid3a Ccdc68 Arhgef40 Ephb6 Ufsp2 Klhl12 Prss42 Tbrg1 Ganc
Sh3bp5 Mapkbp1 Atp5pf Gm11175 Rad51b Slc37a4 Prss52 Pak1ip1 Zdhhc18 Tab3 Prkag3 Cdk5rap3 Eif4g1 Cntfr Syt16 Herc6 Ephx4 Rps6ka1 Mrpl40 Gorasp1 Shox2 Tedc1 Skic8 Ninj2 Dpf1
Thra Fam78a Myo3b Irf5 Fgl2 Hspa14 Fbxo7 Uggt1 Rps5 Ndufa12 Mecom Ddx42 Fmn1 Mmp16 Amhr2 Cep85 D17H6S53E Matk Or51b4 Parvg Fst Aebp2 Mocs2 Guca1b Ddt
Brca2 Mybpc3 Rpl32 Nkiras2 Bdh2 Wipi1 Sys1 Kcnab2 Gfra1 Zswim9 Psma1 Kcnj14 Uqcrc1 Gria2 Btf3 Kbtbd13 Ccdc154 Gabarap CN725425 Dlg5 Cyb561 Ssbp3 Pdgfra Mmp28 Tbc1d1
Ccdc73 Wdr47 Chrng Gm5134 Strn4 Map4k5 Gal3st3 Hus1 Tbc1d22b Stat5b Mtcl2 Abca2 Sco1 Lmntd1 Ltv1 Ftsj1 Mrpl45 Rundc3a Cers6 Arfgap2 Cryzl1 Dap Oxsm Mctp2 Whrn
Sc5d Xpo7 Sarnp Sar1b Psmc4 Oxt Ppp6r2 Vkorc1 Fgfr2 Ly6k Rnf123 Exosc4 Drc1 Kdm1b Ppp1r16a Sptbn1 Cdkl2 Ccl22 Tmem260 Bend5 Card11 H2az1 Bbx Actn2 Lmo4
Stx6 Dnajc11 Fbp1 Prkcq Ubn1 Ccdc34 Nup107 Psmd1 Syp Mms19 Cracd Cox7a2 Tesk1 Plscr1 Xtbd1 H2bc7 Mtmr14 Tmed5 Banp Bbof1 Mrto4 Diaph3 Vipr2 Sgta Bmp2k
Myrf Osbp2 Defb19 Otub2 Tbc1d16 Nfatc2ip Lrrc2 Abca5 Gapvd1 Uba7 Gm28308 Liat1 Dmxl1 Sirt3 Gtpbp10 Snrnp27 Cwh43 Acp6 Cyp17a1 Unc5c Dync2li1 Gzmc Coro7 Cela3b Stk31
Crygd Tfe3 Ttc8 Aste1 Zfp568 Rapgef2 Washc3 Tsen2 Azin2 Rnf19b Coxfa4l3 Axdnd1 Fam229a Psme3ip1 Htr3a Tex101 Vps33a Flcn Tnni2 Sec61g Lancl2 Alg8 Ftmt Mettl18 Ccdc9
Myom1 Tbc1d4 Erp27 Rtbdn Mroh4 Emx1 Tmem222 Rpl18 Tatdn3 Gpsm2 Atp4b Usp5 Trim17 Atg12 Clpb Ccdc66 Kank3 Trpm7 Tex10 Mtmr3 Cycs Zeb2 Zmat5 Ccdc33 Dynll2
Twf1 Fam227a Gde1 4930553M12Rik Snx1 Snx19 Cdc20 Ctsa Speg Xndc1 Tent5a Trpv4 Ctnnd1 Bloc1s6 Nrxn1 Zc3h11a Gstz1 Lrfn3 St13 Gucy1a1 Ubl3 Zfpl1 Ankrd46 Skap1 Nisch
Unc13c Mcf2l Lsm1 Shf Tdrkh Igdcc4 Kcp Thop1 Igsf10 Phospho1 Alg10 Rcor2 Methig1 Eea1 Hspb1 Sft2d1 Cwf19l1 Zhx2 Krtcap2 Ociad1 Zc3h12d Cdca7 Qrfprl Gstt1 Zfand1
Cntnap2 Bicdl2 Rbfa Col16a1 Arhgef6 Entrep2 Tff3 Nkx3-1 Adamts14 Top3b Ezr Exoc3 Rpl23 Itpr3 Gm10135 Mapk7 Zbtb38 Mybpc2 Dmtn Trdmt1 Klc2 Calm3 Tspan33 Dhx29 Letm2
Cdhr1 Cspg5 Atpaf1 Slc2a12 Mns1 Galk2 Srrm1 Mettl13 Arid4b Foxo1 Agmat Tgfb3 Ostm1 Cd200r1 Nudcd2 Socs2 Usp21 Gtf3c5 Tmem8b Ptov1 Kxd1 Spdye4b Tbrg4 Mbtps2 Guk1
Mlf1 Tacr2 F3 Phlda1 Hid1 Tgfbr3l Chchd2l2 Gm10447 Actl6a Phldb1 Unc80 Traf2 Dcaf17 Lsm14b Pdcd2 Sarm1 Rbm18 Smarcc2 Rapgefl1 Lrrc61 Proca1 Mettl27 H2-T27 Mrpl21 Ubr4
Dbi Pls1 Sacs Nt5dc1 Tmem87a Trp73 Vps52 Mpv17l Bcl6b Rnf6 Dbf4 Cadm4 Ttc39b Cldn18 Mtmr10 Mrps11 Ankrd66 Pnpla7 Hivep3 Rtn1 Abat Tapbp Tac4 Crat Sptlc1
Ncoa4 Prepl Klhl32 Tpst1 Ppm1a Utp11 Trim7 Erbb2 Pik3c3 Nab1 Mrpl52 3110082J24Rik Far1 Cplane2 Arhgef5 Thbs3 Msh5 Alkbh1 Lrrfip2 Dnaja2 Casp2 Zscan12 Qng1 Sidt1 Vangl2
Ostc Wac Chst9 Nav3 Psrc1 Pmepa1 Polr2c Fgfr1 Tnfrsf8 Tada1 Cyp2ab1 Scg3 Ric1 Plekha7 Rnf220 F7 Ehbp1l1 Snrpe Kif21b P2rx7 Npy5r Cxcl3 Hycc2 Abhd6 Uqcc2
Paip2 Brd1 Cblc Bud23 Slc24a4 Mthfr Pold3 Arid3b Fmo5 Larp1 Il17d Fggy Ccl25 Sh3gl3 Rhobtb1 Mtx1 Il6st Exosc3 Gjb6 Ranbp1 Med31 Pkd1 Sde2 Ltbp4 Ube2c
Ndufa13 Smg6 Brix1 Ergic2 Cd34 Scn4a Zfp263 Hmmr Zfp819 Ackr3 Bace1 Sirt4 Rnf14 Polr1b Hnf1b St7 Cuedc1 Celf3 Ctnnb1 Wnk4 3300002I08Rik Lta Dmxl2 Kcnh7 Ldlrad3
Hmgb1 Coro2a Cd72 Morn5 Tap1 Gprasp3 Ppfia4 Flywch1 Pgrmc2 Bcas2 Mbd5 Pop5 Grid2ip Bad Snx7 Bbs9 Lrrd1 Kat14 Mprip Arhgap1 Ppil3 Zfp1006 L3hypdh Ap2a1 Npffr2
Dnm1 Tdrd5 Pisd Flot1 Ebf1 Rdh13 Ccdc12 Rsrp1 Bpifb4 H2-K1 Pold1 Ap4b1 Actn4 Ncf4 Syndig1l Dnttip2 Cdh5 Cfap126 Shisa9 Tent5c Ablim2 Tubgcp3 Robo2 Lrrc46 Cxxc4
Efcab6 Msi2 Stn1 Tmx4 Gabpb2 Spata17 Irak2 Pno1 Lck Ckmt2 Hdlbp Oas1d Tax1bp3 Gnl2 Fkbp8 Lzts3 Cop1 Garin1a Asb1 Gnb4 Fer Zfp551 Nelfe Uaca Ift22
Gpank1 Srsf11 Gpatch2 Krt27 Ccdc102a Pxmp2 Gpr17 Nsmce4a Ticam1 Ppp1r14bl Trim11 Esr1 Rtkn2 Snrnp200 Kifc1 Slc6a21 Lin28a Pde5a Map1a Tnk2 Slc26a2 Col6a2 Bcas1 Trappc14 Zmym4
Vac14 Zfp882 Adam9 Haus3 Alkbh4 Slc35a2 Amotl1 Abca16 Pla2g6 Ca14 Rnf4 Ccdc50 Napepld Cdkn2a Smim10l1 Pdlim2 Elk1 Trim2 Fam90a1b Dop1a Klhdc8b Gtf2e2 Lmcd1 Atp6v1c2 Pofut4
Sack1e Mapda 4930444P10Rik Stt3b Gnao1 Adtrp Mon1a Cacng6 Nop2 Nqo2 Nol12 Pou4f3 Clpsl2 Nthl1 Slc45a4 Sesn1 Foxe1 Pemt Serpinb6b Setd3 Tmem160 Amd1 Piga Bsn Tex14
Zfp583 Wfikkn1 Btc Slc5a3 Akap5 Ryk Nr2c1 Ccdc8 Idnk Rnf135 Rad18 Kri1 D430041D05Rik Patj Tnfaip8 Isl2 Impdh1 Ncaph Pcnx4 Tbc1d10c Tmt1a2 Canx Pttg1 Tbc1d9 Cables2
Pld3 Baiap3 Sphk2 Xpnpep1 Gm43738 Atp6v1e1 Tspan12 Uckl1 Draxin Mrtfb Ssr2 Rgs16 Prdm6 Ap5m1 Mypop Dlg3 Cabyr Lztfl1 Esco2 Dph7 Hpf1 Pld5 Tbc1d14 Ccin Srsf12
Tmem230 Aldoa Tdrp H2-M5 Gdf1 Kcnb2 Sugct Epha8 Usp18 Crocc2 Extl1 Cebpe Synm Gpr85 Phf2 Gm10190 Ehd4 Lrpap1 Mob3b Qdpr Apoc2 Mpnd Tgm5 Rnf146 Tmem161a
Sack1f Vps54 Fa2h Lat Lrrc1 Rps23rg1 Cetn2 Fgd1 Nova1 Rbpjl Zfp641 D3Ertd751e Dnajc24 Mfap3l Ndufs6 Vwa8 Zfyve27 Pex19 Ppp4r1 Lrrc45 Atxn7l1 Daam2 Hyi Rpl31 Golga2
Traf1 Smarcd3 Tent2 Invs Scnn1a Mast4 Anxa3 Greb1 Lypd3 Rpl6 F8 Nubp2 Max Clspn Tax1bp1 Herc2 Plekha4 Tia1 Ctsll3 Ghitm Vgll3 Cep126 Bcan Desi2 Psma6
Evpl Saal1 Slc15a5 Snx3 Cfap69 Zfp462 Cdk8 Pabir2 1700001O22Rik Iars1 Spaca1 Papss1 Ccn4 Mad2l1 Pals2 Nudt21 Litaf Tm6sf2 Zfp68 Mipol1 Tef Slc30a6 Ces2f P4hb Polr1d
Aldh1b1 Gstcd Hebp2 Slc16a3 Acvrl1 Keap1 Tatdn1 Gabrr1 Rnf207 Pde6a Zpbp2 Morf4l2 Vil1 Pin1 Src Map2k6 Ctbp2 Scube3 Gpr146 Usp49 Hecw2 Them4 Trappc13 Slc9b2 Cdyl
Rspry1 Abca17 Tmeff2 Ttc21a Tubg1 Gng2 Ndufb9 Dipk1a Nek5 Klf7 Mrps6 Fbxw9 Mpp1 Gatm Nup42 Ptdss2 Tmt1a P4ha2 Rabggtb Fam234a Kif1a Dtd2 Fbln7 Uhrf2 Exph5
Serpina1f Mb21d2 Exoc2 Fpgs Kansl1l Zfp759 Maea Gtf2i Nufip1 Alox8 Zfp334 Cacna1i Maml2 Ankrd16 Loxhd1 Nagpa Dlx6 Il22ra1 Hsd11b1 Cbs Bckdk Cdh23 Llph Aip Exo5
Ppp2r2b Dsg2 Plekhs1 H2-DMa Atp10d Wdsub1 Rrp7a Fbln2 Heatr6 Prr7 Xk Bcl2l2 Ociad2 Zranb2 Arl3 Fbxo48 Kalrn Tmem168 Slc35d2 Gpn3 Hcrtr2 Zar1 Nup88 1600014C23Rik Strc
Fam171a1 Ctnnd2 Scgn Gosr2 Brpf3 Fsip1 Dhx32 Mgarp Alox5ap Gm1587 Trp53bp1 Clhc1 Mid1 Fxn Mthfd2l Niban3 Pfkfb1 Il34 Lpin2 Slc14a1 Ascc1 Sh3bp1 Nkx2-2 Stk3 Akap11
Gimap1 Siral2 Gramd2b Rtkn Arf2 Treh Sec14l3 Tnfrsf1b Fbln5 Rnf26 Acss1 Plch2 Ciao1 Mdp1 Setd1b Fcor Prrt1b Bola3 Capn2 Adprhl1 Usp6nl Zfp748 Nup85 Gas2l2 Sowahc
Pfkfb2 Ddx25 Akap7 Efcc1 Spon2 Atn1 Ints14 Dhtkd1 Ankk1 Ppfia2 Ror2 Ca3 Zfyve19 Plekho2 Uba6 Rpa1 Wdtc1 Dio1 Wdr11 Pcgf5 Pin4 Lrrc37 Txnrd1 Rhbdd3 Fryl
Gm15217 Pik3ap1 Ppid Csnk2a1 Tmc7 Cacna1d Lrrc8e Depdc5 Pigq Slc29a1 Pam Sgms1 Matn2 Zfp386 Acer1 Ttll12 Zbtb33 Noc4l Dyrk1a Synpo2 Gabpa Smad9 Cklf C2cd3 Bri3
A2m Zfp961 Bscl2 Eif5 Zim1 Mipep Pabpc1 Rab21 Adamts18 Rasa2 Fndc5 Arrb1 Shc3 Mogat1 Rhbdd2 Noazfp Chmp3 Aifm3 Srd5a1 Jup Neu3 Eif5b Dipk1c Kif16b Otub1
Zfp422 Mrpl58 Stxbp1 Arhgap20 Kiaa0100 Ppp5c Ccdc63 Bicd1 Cyb5r4 Kif26b Vps13c Nup62cl Slirp Dennd2b Spmip2 Bbs5 Card14 Actl6b Art4 Pax6 Foxi3 Gdpgp1 3110070M22Rik Pdcd1 Dnai7
Npc1 Fam3c Ccn2 Rpl36a Gsn Tmem45a Krt77 Lingo2 Slc51a Abca14 Sds Ethe1 Traf3ip2 Cspp1 Armc2 Ttll4 Metap1d Tmbim4 Cfap44 Ddx24 Arhgef9 Gnl1 Mylk Msh4 Fam184a
Cyld Zc2hc1a Lmnb1 Ttll6 Spryd7 Slco3a1 Cnpy1 D630036H23Rik Trmt1 Ush1c Bcl9l Sf3b1 Hspa4l Fam3d Zmynd8 Ube2e2 Mcm3ap Ndfip2 Carns1 Gla Tmem201 Gstp1 Secisbp2 Tctn1 Ipmk
Syt10 Lypd6b Aadat Fsip2l Slc22a12 Myl4 Enpp5 Xpnpep3 Eef2k Odad2 Rpl13a Clcn6 Usp34 Sncaip Bclaf3 Tnr Ap2b1 Pibf1 Krt28 Katnip H2-T25 Selenow Mmp25 Ppp4r4 Wdfy1
Arhgap29 Npw Zfp763 Ankrd1 Prdm5 Hspa5 H2-D1 Prtg Taok2 Cog8 Apobr Pnpo Col27a1 Svil Epn3 Cyp7b1 Nr4a2 Kcna4 Trp53rka Nr5a1 Khnyn Rpl35 Gm20715 Uhmk1 Ift46
Slc7a2 Rccd1 Ext1 Ralgds Lyar Med22 Sun1 Ankle2 Cnrip1 Slc68a1 Txndc17 Akr1c19 Mark2 Bin2 Med18 Gid4 Olig2 Fbln1 Gramd1b Rrn3 Cspg4 Col7a1 Camsap1 Nlgn1 Procr
Pex12 Dlc1 Zcchc17 Shmt1 Zfp101 B3gnt2 Nckap5 Nol4 Paxip1 Rnpc3 Dyrk1b Parp4 Lrp1 B3galt5 Ncald Rem1 Trap1 Celf5 Rpp21 Enkd1 Mllt11 Ppp1r3c Bcr Lypla2 Mbtps1
Zbbx Wdr26 Rbpms Rimbp2 B4galt7 Bivm Pdzd2 Ptprd Itsn1 Itfg1 Rfx8 Lbx2 Ncdn Rassf4 Sdf4 Mef2c Atxn2l Spint5 Mat2a Smarcd2 Sulf2 Zkscan5 Adgrf3 Ubac2 Dync2i1
Nkiras1 Axin2 Ppp1r15a Dpep3 Ikzf3 Dlec1 Pard3 Hk1 Morn1 Sapcd2 Pigz Zfp362 Clk2 Gpr137 Nkap Dmpk Gm26920 Efna5 Nphs2 Echs1 Atp13a2 Cd320 Sec61b Dtd1 Dele1
Mast1 Osbpl10 Als2cl Hipk4 Cytl1 Zfp113 Acoxl Sp6 Gtf3c6 Ran Cdan1 Atxn7l2 Kmt5b Wdr95 Gabrd Zfp809 Limch1 Adgrb1 H2-Q6 Paox 9330161L09Rik Anks6 Fancg Acbd7 Ppp2r2c
Sec14l2 Rnaseh2b Tlx2 Rfc1 Selenbp1 Dgcr6 Aldh9a1 Rbm33 Begain Mettl28 Nat8f4 Ly6l Man2c1 Calb1 Stx4a Nucb1 Smg1 Dhx35 Eef1a1 Ddx6 Xpo1 Nipal1 Traf7 Tmbim6 Ttpa
Pola1 Ndufb3 Jsrp1 Hadha Ak9 Marchf4 Vcpkmt Aldh1a3 L3mbtl4 Fam171a2 Gm4707 Kpnb1 Mpzl3 Slc25a22 Dctn5 Fut7 Atp5if1 Tmem39a Dhx16 Abcb4 Tmem214 Mapk8ip1 Usp33 Pias3 Hikeshi
6430550D23Rik Cacna1s Zfp120 Plxna3 Nrsn1 Col6a6 Shisa6 Myl3 Kntc1 Rnf217 Kcnip1 Mis18a Dync2h1 Slc31a2 Pus7l Mkrn1 Kif19a Acbd5 Adgra3 C1qtnf3 Nrxn3 Nckap1 U2af1 Pkia Copg2
Sparcl1 Plxna2 Rsl24d1 Bdnf Cthrc1 Naa60 Fbxo24 Sox6 Btbd19 Rnf212 Bcat2 Cyb5d2 9030612E09Rik Cspg4b Calcoco2 Ddx50 Mc5r Epn1 Tmem38b Inava Hnrnpa2b1 Cped1 Thoc6 Sipa1l3 Pamr1
Gmpr Map9 Ipo11 Msrb3 Gtf2b Vps53 C4b Ferry3 Gtpbp2 Fbxo31 Cilp2 Tmem101 Slc47a1 Bmal2 Lef1 Arfgef3 Zfp408 Slc44a5 Etnk2 Arhgef19 Tph2 Eno1 Miga1 Gulp1 6330409D20Rik
Fbxl20 F830045P16Rik Mtmr4 Hectd2 Cfap299 Ifnl2 Zfp420 Sema4a Atrx 3110018I06Rik Slc35a1 Wdr55 Mtg1 Lrrc15 Abcb8 Tex30 Kdelr1 Rusc2 2010315B03Rik Rasl11a Elfn1 Cox16 Bcas3 Gpr179 Tefm
Tmem74b Cfap263 Inka2 Il3ra Spock3 Xylt2 Fdft1 Hint2 Pm20d2 Gyg1 Wiz Rwdd4a Pfas Zfp553 Tmem62 Gpr149 Wnk2 Vrk3 Bsx Prelid2 Tex26 Prmt7 Dkc1 Sec22b Sdhaf4
Immt Ctdsp2 Phospho2 Zfp276 Drd4 Abcc5 Brwd1 Ttc4 Mpv17l2 Cyth1 Shroom3 Lrriq3 Slc39a8 Inpp4a Efcab14 Anapc4 Wbp11 Fhad1 Sycp2 Dnah7c Zfx Adgrl1 Htr7 Lztr1 Lin54
Rusf1 Trmt9b Ykt6 Tlcd3a Bbip1 Arid1a Sinhcaf BC034090 Prpf3 Rpl27a Arhgef2 Lrrc40 Ptpru Pabpc5 Nradd Rnf25 Ccdc71 Mpp3 Cdc6 Gm37988 Crbn Odc1 Micu1 Tchp Grm4
Zmiz2 Fgf8 Vgll4 Acvr1 Lcn2 Epb42 Spata4 Phkg2 Usp46 Slc6a12 Snrpg Tha1 Tfam Pax2 Ctdp1 Atf7ip Ptrhd1 Garin1b Dnaaf6 Mrpl10 Gle1 Fanci Itm2c Paqr5 Duxf4
Trpa1 Rictor Gtf2f2 Poll Acads Epcam Mpo Rnf44 Acad12 Fbxo46 Shpk Pdcd4 Mycbp Rbm3 Wwc2 Zfp266 Anapc5 Cib1 Fkbp15 Smc1a Pfdn5 Tmem143 N4bp2l2 Kcnh2 C1qtnf6
Acat3 Alg14 Tbc1d13 Pnpt1 Zfp105 Nrgn Arnt Tpk1 Hpn Opcml Lrrc36 Lamb3 Cpne8 Camk2b Rassf1 Baiap2 Cd46 Nosip Mmrn2 Nup50 Fam169a Arpc4 Dusp16 Ptp4a2 Zxdc
Sh3glb2 Pus3 Gimap9 Cpe Zfp810 Map7d1 Myt1l Urod Evc2 Rab13 Pdrg1 Pet117 Msl2 Mansc1 Irgc Skil Hapln1 Dnajb14 Stox2 Dnajc12 Zfp786 Krt222 Pkp2 Dgkb Srrm2
Nt5c3b Npffr1 Cerkl Crybg2 Lonp1 Trmt6 Dctn1 Evc Sdc2 Guf1 Prnp Lag3 Ctps2 Tomm70a Osbp Fubp1 Bcl2l12 Wdr17 Sec14l4 Mef2d Naca Aff1 Trpc4ap Cfap161 Fry
Zbtb24 Tbc1d24 Brinp3 Cbfa2t2 9230106D20Rik Mutyh Cd1d2 Setd6 Gabarapl2 Rnf187 Wasf1 Etfdh Pfkm Ptprz1 Tmem200b Fkbp6 Htra4 Trmt10b Tmem63b Plppr4 Pitpnm3 Hnrnpd Map2k7 Kyat1 Sema4c
